# Wiskott-aldrich syndrome proteins (WASP)

Organism: Drosophila melanogaster
Source: FlyBase gene groups

Members (4):
- wash (washout)
- SCAR (SCAR)
- WASp (WASp)
- Whamy (WHAMM and JMY related)

Identifier: FBgg0000493
